Disease: combined immunodeficiency and megaloblastic anemia with or without hyperhomocysteinemia
Species: Drosophila melanogaster
Database: Alliance of Genome Resources disease annotations
Description: A vitamin metabolic disorder characterized by combined immunodeficiency, megaloblastic anemia, and variable additional phenotypes including hyperhomocysteinemia, hemolytic uremic syndrome, macrocytosis, epilepsy, hearing loss, retinopathy, mildly impaired intellectual development, lymphopenia involving all subsets, and low T-cell receptor excision circles that has material basis in compound heterozygous mutation in the MTHFD1 gene on chromosome 14q23.
Identifier: DOID:0070742
Synonyms: CIMAH; methylenetetrahydrofolate dehydrogenase 1 deficiency; MTHFD1 deficiency
Parent terms: is a vitamin metabolic disorder; is a autosomal recessive disease; is a combined immunodeficiency; is a megaloblastic anemia
Evidence codes: IEA electronic annotation

Associated genes (1):
- pug (pugilist): implicated via orthology, IEA based on MTHFD1 (Hsa)
